Phenotype: sensitive to magnesium chloride and sodium dodecyl sulfate (part 3 of 3)
Species: Schizosaccharomyces pombe
Database: PomBase single-locus phenotype annotations
Description: A phenotype observed in the vegetative growth phase of the life cycle in which cells show increased sensitivity to a combination of magnesium chloride and sodium dodecyl sulfate. Cells stop growing (and may die) at concentrations of magnesium chloride and sodium dodecyl sulfate that allow wild type cells to grow.
Identifier: FYPO:0009088
Synonyms: hypersensitive to magnesium chloride and SDS; hypersensitive to magnesium chloride and sodium dodecyl sulfate; sensitive to magnesium chloride and SDS; sensitive to magnesium chloride and SDS during vegetative growth; sensitive to magnesium chloride and SDS in combination; sensitive to magnesium chloride and sodium dodecyl sulfate during vegetative growth
Parent terms: is a increased sensitivity to chemical during vegetative growth

Genes whose perturbation gives this phenotype, continued:
- sea2: sea2delta (deletion, cell growth assay) PMID:37787768
- sea4: sea4delta (deletion, cell growth assay) PMID:37787768
- sec28: sec28delta (deletion, cell growth assay) PMID:37787768
- sec6102: ssh1delta (deletion, cell growth assay) PMID:37787768
- sec65: sec65delta (deletion, cell growth assay) PMID:37787768
- sec67: sec67delta (deletion, cell growth assay) PMID:37787768
- sec71: sec71delta (deletion, cell growth assay) PMID:37787768
- sec72 (Sec7 domain-containing protein sec72): sec72delta (deletion, cell growth assay) PMID:37787768
- set1: set1delta (deletion, cell growth assay) PMID:37787768
- set7 (histone lysine methyltransferase Set7): set7delta (deletion, cell growth assay) PMID:37787768
- sey1: sey1delta (deletion, cell growth assay) PMID:37787768
- sfp47: sfp47delta (deletion, cell growth assay) PMID:37787768
- sft1: sft1delta (deletion, cell growth assay) PMID:37787768
- sft2: sft2delta (deletion, cell growth assay) PMID:37787768
- sgp1: sgp1delta (deletion, cell growth assay) PMID:37787768
- sgt2: sgt2delta (deletion, cell growth assay) PMID:37787768
- shm1: shm1delta (deletion, cell growth assay) PMID:37787768
- shm2: shm2delta (deletion, cell growth assay) PMID:37787768
- sib3: sib3delta (deletion, cell growth assay) PMID:37787768
- sif3: sif3delta (deletion, cell growth assay) PMID:37787768
- sip1: sip1delta (deletion, cell growth assay) PMID:37787768
- sir1: sir1delta (deletion, cell growth assay) PMID:37787768
- skb5: skb5delta (deletion, cell growth assay) PMID:37787768
- ski2: ski2delta (deletion, cell growth assay) PMID:37787768
- ski3: ski3delta (deletion, cell growth assay) PMID:37787768
- sle1: sle1delta (deletion, cell growth assay) PMID:37787768
- slf1: slf1delta (deletion, cell growth assay) PMID:37787768
- sls1: sls1delta (deletion, cell growth assay) PMID:37787768
- smd3: smd3delta (deletion, cell growth assay) PMID:37787768
- smp1: smp1delta (deletion, cell growth assay) PMID:37787768
- smp4: smp4delta (deletion, cell growth assay) PMID:37787768
- snd301: snd301delta (deletion, cell growth assay) PMID:37787768
- sno1: sno1delta (deletion, cell growth assay) PMID:37787768
- snr1: snr1delta (deletion, cell growth assay) PMID:37787768
- snt2: snt2delta (deletion, cell growth assay) PMID:37787768
- snx12: snx12delta (deletion, cell growth assay) PMID:37787768
- snz1: snz1delta (deletion, cell growth assay) PMID:37787768
- spa2: spa2delta (deletion, cell growth assay) PMID:37787768
- spc1 (signal peptidase complex subunit Spc1): spc1delta (deletion, cell growth assay) PMID:37787768
- spc19: spc19delta (deletion, cell growth assay) PMID:37787768
- spc2: spc2delta (deletion, cell growth assay) PMID:37787768
- spc34: spc34delta (deletion, cell growth assay) PMID:37787768
- spe1 (ornithine decarboxylase Spe1): spe1delta (deletion, cell growth assay) PMID:37787768
- spf1: spf1delta (deletion, cell growth assay) PMID:37787768
- spg4: spg4delta (deletion, cell growth assay) PMID:37787768
- spn1: spn1delta (deletion, cell growth assay) PMID:37787768
- spn4: spn4delta (deletion, cell growth assay) PMID:37787768
- spn7: spn7delta (deletion, cell growth assay) PMID:37787768
- spo5: spo5delta (deletion, cell growth assay) PMID:37787768
- spo7: spo7delta (deletion, cell growth assay) PMID:37787768
- spo9: spo9delta (deletion, cell growth assay) PMID:37787768
- SPOM_SPAC1039.02: efn2delta (deletion, cell growth assay) PMID:37787768
- SPOM_SPAC1039.04: SPAC1039.04delta (deletion, cell growth assay) PMID:37787768
- SPOM_SPAC1039.07C: SPAC1039.07cdelta (deletion, cell growth assay) PMID:37787768
- SPOM_SPAC1039.08: soa1delta (deletion, cell growth assay) PMID:37787768
- SPOM_SPAC1071.13: SPAC1071.13delta (deletion, cell growth assay) PMID:37787768
- SPOM_SPAC110.06: SPAC110.06delta (deletion, cell growth assay) PMID:37787768
- SPOM_SPAC11D3.06: SPAC11D3.06delta (deletion, cell growth assay) PMID:37787768
- SPOM_SPAC11D3.17: SPAC11D3.17delta (deletion, cell growth assay) PMID:37787768
- SPOM_SPAC11D3.18C: SPAC11D3.18cdelta (deletion, cell growth assay) PMID:37787768
- SPOM_SPAC11E3.10: SPAC11E3.10delta (deletion, cell growth assay) PMID:37787768
- SPOM_SPAC12B10.01C (ubiquitin-protein ligase E3): hul6delta (deletion, cell growth assay) PMID:37787768
- SPOM_SPAC1327.01C (transcription factor): SPAC1327.01cdelta (deletion, cell growth assay) PMID:37787768
- SPOM_SPAC13C5.05C: SPAC13C5.05cdelta (deletion, cell growth assay) PMID:37787768
- SPOM_SPAC144.17C (6-phosphofructo-2-kinase): SPAC144.17cdelta (deletion, cell growth assay) PMID:37787768
- SPOM_SPAC15A10.07: SPAC15A10.07delta (deletion, cell growth assay) PMID:37787768
- SPOM_SPAC16A10.03C: SPAC16A10.03cdelta (deletion, cell growth assay) PMID:37787768
- SPOM_SPAC16E8.13: SPAC16E8.13delta (deletion, cell growth assay) PMID:37787768
- SPOM_SPAC1782.02C: SPAC1782.02cdelta (deletion, cell growth assay) PMID:37787768
- SPOM_SPAC17H9.06C: SPAC17H9.06cdelta (deletion, cell growth assay) PMID:37787768
- SPOM_SPAC1805.16C: SPAC1805.16cdelta (deletion, cell growth assay) PMID:37787768
- SPOM_SPAC186.07C (hydroxyacid dehydrogenase): SPAC186.07cdelta (deletion, cell growth assay) PMID:37787768
- SPOM_SPAC18B11.03C: SPAC18B11.03cdelta (deletion, cell growth assay) PMID:37787768
- SPOM_SPAC1952.08C: SPAC1952.08cdelta (deletion, cell growth assay) PMID:37787768
- SPOM_SPAC19B12.07C (zinc finger protein): SPAC19B12.07cdelta (deletion, cell growth assay) PMID:37787768
- SPOM_SPAC1B3.20: SPAC1B3.20delta (deletion, cell growth assay) PMID:37787768
- SPOM_SPAC1F12.10C: SPAC1F12.10cdelta (deletion, cell growth assay) PMID:37787768
- SPOM_SPAC1F5.03C: SPAC1F5.03cdelta (deletion, cell growth assay) PMID:37787768
- SPOM_SPAC1F7.10: SPAC1F7.10delta (deletion, cell growth assay) PMID:37787768
- SPOM_SPAC212.04C: SPAC212.04cdelta (deletion, cell growth assay) PMID:37787768
- SPOM_SPAC222.18: SPAC222.18delta (deletion, cell growth assay) PMID:37787768
- SPOM_SPAC227.17C (uncharacterized protein): rea1delta (deletion, cell growth assay) PMID:37787768
- SPOM_SPAC22G7.03 (uncharacterized protein): SPAC22G7.03delta (deletion, cell growth assay) PMID:37787768
- SPOM_SPAC22H10.02: SPAC22H10.02delta (deletion, cell growth assay) PMID:37787768
- SPOM_SPAC23C4.04C: SPAC23C4.04cdelta (deletion, cell growth assay) PMID:37787768
- SPOM_SPAC23H3.04: SPAC23H3.04delta (deletion, cell growth assay) PMID:37787768
- SPOM_SPAC24B11.07C: SPAC24B11.07cdelta (deletion, cell growth assay) PMID:37787768
- SPOM_SPAC24H6.08: SPAC24H6.08delta (deletion, cell growth assay) PMID:37787768
- SPOM_SPAC24H6.13: SPAC24H6.13delta (deletion, cell growth assay) PMID:37787768
- SPOM_SPAC25B8.08: SPAC25B8.08delta (deletion, cell growth assay) PMID:37787768
- SPOM_SPAC27E2.01: SPAC27E2.01delta (deletion, cell growth assay) PMID:37787768
- SPOM_SPAC27E2.03C (Obg-like ATPase): ola1delta (deletion, cell growth assay) PMID:37787768
- SPOM_SPAC27E2.11C: SPAC27E2.11cdelta (deletion, cell growth assay) PMID:37787768
- SPOM_SPAC29B12.11C: SPAC29B12.11cdelta (deletion, cell growth assay) PMID:37787768
- SPOM_SPAC2C4.08: SPAC2C4.08delta (deletion, cell growth assay) PMID:37787768
- SPOM_SPAC2E1P3.01: SPAC2E1P3.01delta (deletion, cell growth assay) PMID:37787768
- SPOM_SPAC2F3.18C: SPAC2F3.18cdelta (deletion, cell growth assay) PMID:37787768
- SPOM_SPAC2H10.04: SPAC2H10.04delta (deletion, cell growth assay) PMID:37787768
- SPOM_SPAC30C2.08: SPAC30C2.08delta (deletion, cell growth assay) PMID:37787768
- SPOM_SPAC30D11.14C: SPAC30D11.14cdelta (deletion, cell growth assay) PMID:37787768
- SPOM_SPAC3A12.06C: SPAC3A12.06cdelta (deletion, cell growth assay) PMID:37787768
- SPOM_SPAC3C7.04: SPAC3C7.04delta (deletion, cell growth assay) PMID:37787768
- SPOM_SPAC3C7.13C (glucose-6-phosphate 1-dehydrogenase): SPAC3C7.13cdelta (deletion, cell growth assay) PMID:37787768
- SPOM_SPAC3F10.12C: SPAC3F10.12cdelta (deletion, cell growth assay) PMID:37787768
- SPOM_SPAC3H1.08C (uncharacterized protein): SPAC3H1.08cdelta (deletion, cell growth assay) PMID:37787768
- SPOM_SPAC3H8.08C: SPAC3H8.08cdelta (deletion, cell growth assay) PMID:37787768
- SPOM_SPAC4A8.02C: SPAC4A8.02cdelta (deletion, cell growth assay) PMID:37787768
- SPOM_SPAC4A8.06C: SPAC4A8.06cdelta (deletion, cell growth assay) PMID:37787768
- SPOM_SPAC4G8.04: SPAC4G8.04delta (deletion, cell growth assay) PMID:37787768
- SPOM_SPAC4G8.08: mrs4delta (deletion, cell growth assay) PMID:37787768
- SPOM_SPAC4H3.01: SPAC4H3.01delta (deletion, cell growth assay) PMID:37787768
- SPOM_SPAC4H3.03C: SPAC4H3.03cdelta (deletion, cell growth assay) PMID:37787768
- SPOM_SPAC4H3.06: rss1delta (deletion, cell growth assay) PMID:37787768
- SPOM_SPAC513.02: SPAC513.02delta (deletion, cell growth assay) PMID:37787768
- SPOM_SPAC56E4.03: SPAC56E4.03delta (deletion, cell growth assay) PMID:37787768
- SPOM_SPAC57A10.08C: SPAC57A10.08cdelta (deletion, cell growth assay) PMID:37787768
- SPOM_SPAC5D6.04 (auxin family transmembrane transporter): SPAC5D6.04delta (deletion, cell growth assay) PMID:37787768
- SPOM_SPAC607.02C: SPAC607.02cdelta (deletion, cell growth assay) PMID:37787768
- SPOM_SPAC607.07C: SPAC607.07cdelta (deletion, cell growth assay) PMID:37787768
- SPOM_SPAC630.07C (uncharacterized protein): SPAC630.07cdelta (deletion, cell growth assay) PMID:37787768
- SPOM_SPAC652.01: SPAC652.01delta (deletion, cell growth assay) PMID:37787768
- SPOM_SPAC683.02C: SPAC683.02cdelta (deletion, cell growth assay) PMID:37787768
- SPOM_SPAC688.03C: SPAC688.03cdelta (deletion, cell growth assay) PMID:37787768
- SPOM_SPAC688.16: SPAC688.16delta (deletion, cell growth assay) PMID:37787768
- SPOM_SPAC6B12.14C: SPAC6B12.14cdelta (deletion, cell growth assay) PMID:37787768
- SPOM_SPAC6F6.19: sap34delta (deletion, cell growth assay) PMID:37787768
- SPOM_SPAC7D4.12C: SPAC7D4.12cdelta (deletion, cell growth assay) PMID:37787768
- SPOM_SPAC7D4.13C: SPAC7D4.13cdelta (deletion, cell growth assay) PMID:37787768
- SPOM_SPAC824.09C: age1delta (deletion, cell growth assay) PMID:37787768
- SPOM_SPAC8E11.04C: pah1delta (deletion, cell growth assay) PMID:37787768
- SPOM_SPAC8E11.05C: laa2delta (deletion, cell growth assay) PMID:37787768
- SPOM_SPAC8F11.08C: SPAC8F11.08cdelta (deletion, cell growth assay) PMID:37787768
- SPOM_SPAC922.03: SPAC922.03delta (deletion, cell growth assay) PMID:37787768
- SPOM_SPAC926.06C: SPAC926.06cdelta (deletion, cell growth assay) PMID:37787768
- SPOM_SPAC9G1.07: SPAC9G1.07delta (deletion, cell growth assay) PMID:37787768
- SPOM_SPAC9G1.08C: phi1delta (deletion, cell growth assay) PMID:37787768
- SPOM_SPACUNK4.15: SPACUNK4.15delta (deletion, cell growth assay) PMID:37787768
- SPOM_SPAP27G11.14C: SPAP27G11.14cdelta (deletion, cell growth assay) PMID:37787768
- SPOM_SPAP8A3.07C: aro3delta (deletion, cell growth assay) PMID:37787768
- SPOM_SPAPB1A10.05: SPAPB1A10.05delta (deletion, cell growth assay) PMID:37787768
- SPOM_SPAPB2B4.06: SPAPB2B4.06delta (deletion, cell growth assay) PMID:37787768
- SPOM_SPBC1105.01: SPBC1105.01delta (deletion, cell growth assay) PMID:37787768
- SPOM_SPBC1198.03C: SPBC1198.03cdelta (deletion, cell growth assay) PMID:37787768
- SPOM_SPBC1271.08C (uncharacterized protein): SPBC1271.08cdelta (deletion, cell growth assay) PMID:37787768
- SPOM_SPBC14F5.10C: SPBC14F5.10cdelta (deletion, cell growth assay) PMID:37787768
- SPOM_SPBC1539.02: SPBC1539.02delta (deletion, cell growth assay) PMID:37787768
- SPOM_SPBC15C4.06C: rnf181delta (deletion, cell growth assay) PMID:37787768
- SPOM_SPBC1604.04: SPBC1604.04delta (deletion, cell growth assay) PMID:37787768
- SPOM_SPBC1604.12 (uncharacterized protein): SPBC1604.12delta (deletion, cell growth assay) PMID:37787768
- SPOM_SPBC1604.16C (G-patch type RNA-binding protein): SPBC1604.16cdelta (deletion, cell growth assay) PMID:37787768
- SPOM_SPBC1683.12 (nicotinic acid plasma membrane transporter): SPBC1683.12delta (deletion, cell growth assay) PMID:37787768
- SPOM_SPBC16G5.17: SPBC16G5.17delta (deletion, cell growth assay) PMID:37787768
- SPOM_SPBC16H5.08C: SPBC16H5.08cdelta (deletion, cell growth assay) PMID:37787768
- SPOM_SPBC1773.12: SPBC1773.12delta (deletion, cell growth assay) PMID:37787768
- SPOM_SPBC1773.13: SPBC1773.13delta (deletion, cell growth assay) PMID:37787768
- SPOM_SPBC1778.09: SPBC1778.09delta (deletion, cell growth assay) PMID:37787768
- SPOM_SPBC17A3.05C: SPBC17A3.05cdelta (deletion, cell growth assay) PMID:37787768
- SPOM_SPBC17A3.06: SPBC17A3.06delta (deletion, cell growth assay) PMID:37787768
- SPOM_SPBC1861.05: SPBC1861.05delta (deletion, cell growth assay) PMID:37787768
- SPOM_SPBC18E5.01: SPBC18E5.01delta (deletion, cell growth assay) PMID:37787768
- SPOM_SPBC18E5.08: SPBC18E5.08delta (deletion, cell growth assay) PMID:37787768
- SPOM_SPBC18E5.09C: SPBC18E5.09cdelta (deletion, cell growth assay) PMID:37787768
- SPOM_SPBC18E5.10: SPBC18E5.10delta (deletion, cell growth assay) PMID:37787768
- SPOM_SPBC19C7.11: SPBC19C7.11delta (deletion, cell growth assay) PMID:37787768
- SPOM_SPBC1A4.04 (uncharacterized protein): SPBC1A4.04delta (deletion, cell growth assay) PMID:37787768
- SPOM_SPBC1E8.02 (ubiquitin family protein): SPBC1E8.02delta (deletion, cell growth assay) PMID:37787768
- SPOM_SPBC21D10.08C: SPBC21D10.08cdelta (deletion, cell growth assay) PMID:37787768
- SPOM_SPBC23G7.13C (urea transporter): SPBC23G7.13cdelta (deletion, cell growth assay) PMID:37787768
- SPOM_SPBC25B2.10: cru1delta (deletion, cell growth assay) PMID:37787768
- SPOM_SPBC32F12.12C: SPBC32F12.12cdelta (deletion, cell growth assay) PMID:37787768
- SPOM_SPBC36.11: SPBC36.11delta (deletion, cell growth assay) PMID:37787768
- SPOM_SPBC365.16: SPBC365.16delta (deletion, cell growth assay) PMID:37787768
- SPOM_SPBC530.02: SPBC530.02delta (deletion, cell growth assay) PMID:37787768
- SPOM_SPBC530.11C: SPBC530.11cdelta (deletion, cell growth assay) PMID:37787768
- SPOM_SPBC530.15C: shp2delta (deletion, cell growth assay) PMID:37787768
- SPOM_SPBC557.02C: SPBC557.02cdelta (deletion, cell growth assay) PMID:37787768
- SPOM_SPBC577.11: SPBC577.11delta (deletion, cell growth assay) PMID:37787768
- SPOM_SPBC651.04: SPBC651.04delta (deletion, cell growth assay) PMID:37787768
- SPOM_SPBC660.17C: SPBC660.17cdelta (deletion, cell growth assay) PMID:37787768
- SPOM_SPBC800.12C: SPBC800.12cdelta (deletion, cell growth assay) PMID:37787768
- SPOM_SPBC83.16C: SPBC83.16cdelta (deletion, cell growth assay) PMID:37787768
- SPOM_SPBC887.02: SPBC887.02delta (deletion, cell growth assay) PMID:37787768
- SPOM_SPBC887.17: SPBC887.17delta (deletion, cell growth assay) PMID:37787768
- SPOM_SPBC8D2.11 (uncharacterized protein): SPBC8D2.11delta (deletion, cell growth assay) PMID:37787768
- SPOM_SPBC8E4.03: agm3delta (deletion, cell growth assay) PMID:37787768
- SPOM_SPBC9B6.11C: SPBC9B6.11cdelta (deletion, cell growth assay) PMID:37787768
- SPOM_SPBP22H7.04: mrx15delta (deletion, cell growth assay) PMID:37787768
- SPOM_SPBP23A10.17: SPBP23A10.17delta (deletion, cell growth assay) PMID:37787768
- SPOM_SPBP4H10.07: SPBP4H10.07delta (deletion, cell growth assay) PMID:37787768
- SPOM_SPBP4H10.17C: SPBP4H10.17cdelta (deletion, cell growth assay) PMID:37787768
- SPOM_SPBPB10D8.01: SPBPB10D8.01delta (deletion, cell growth assay) PMID:37787768
- SPOM_SPBPB10D8.04C: ssu1delta (deletion, cell growth assay) PMID:37787768
- SPOM_SPBPB10D8.07C: ssu4delta (deletion, cell growth assay) PMID:37787768
- SPOM_SPBPB2B2.08: SPBPB2B2.08delta (deletion, cell growth assay) PMID:37787768
- SPOM_SPBPB7E8.02: SPBPB7E8.02delta (deletion, cell growth assay) PMID:37787768
- SPOM_SPBPJ4664.02: SPBPJ4664.02delta (deletion, cell growth assay) PMID:37787768
- SPOM_SPCC1020.13C: SPCC1020.13cdelta (deletion, cell growth assay) PMID:37787768
- SPOM_SPCC1183.02: SPCC1183.02delta (deletion, cell growth assay) PMID:37787768
- SPOM_SPCC1235.17: SPCC1235.17delta (deletion, cell growth assay) PMID:37787768
- SPOM_SPCC126.01C (uncharacterized protein): SPCC126.01cdelta (deletion, cell growth assay) PMID:37787768
- SPOM_SPCC1494.08C: SPCC1494.08cdelta (deletion, cell growth assay) PMID:37787768
- SPOM_SPCC1620.12C: SPCC1620.12cdelta (deletion, cell growth assay) PMID:37787768
- SPOM_SPCC16C4.04: pex26delta (deletion, cell growth assay) PMID:37787768
- SPOM_SPCC1739.01: SPCC1739.01delta (deletion, cell growth assay) PMID:37787768
- SPOM_SPCC18.02: SPCC18.02delta (deletion, cell growth assay) PMID:37787768
- SPOM_SPCC18.10: SPCC18.10delta (deletion, cell growth assay) PMID:37787768
- SPOM_SPCC18.17C: hsm3delta (deletion, cell growth assay) PMID:37787768
- SPOM_SPCC1919.04 (uncharacterized protein): SPCC1919.04delta (deletion, cell growth assay) PMID:37787768
- SPOM_SPCC24B10.20: SPCC24B10.20delta (deletion, cell growth assay) PMID:37787768
- SPOM_SPCC297.05: SPCC297.05delta (deletion, cell growth assay) PMID:37787768
- SPOM_SPCC306.11: SPCC306.11delta (deletion, cell growth assay) PMID:37787768
- SPOM_SPCC320.03: rgt1delta (deletion, cell growth assay) PMID:37787768
- SPOM_SPCC320.05: sul3delta (deletion, cell growth assay) PMID:37787768
- SPOM_SPCC330.19C: SPCC330.19cdelta (deletion, cell growth assay) PMID:37787768
- SPOM_SPCC576.02: SPCC576.02delta (deletion, cell growth assay) PMID:37787768
- SPOM_SPCC584.16C: SPCC584.16cdelta (deletion, cell growth assay) PMID:37787768
- SPOM_SPCC5E4.10C: saf6delta (deletion, cell growth assay) PMID:37787768
- SPOM_SPCC613.01: SPCC613.01delta (deletion, cell growth assay) PMID:37787768
- SPOM_SPCC613.03 (calcium ion binding protein): ssp120delta (deletion, cell growth assay) PMID:37787768
- SPOM_SPCC622.14: SPCC622.14delta (deletion, cell growth assay) PMID:37787768
- SPOM_SPCC622.15C: SPCC622.15cdelta (deletion, cell growth assay) PMID:37787768
- SPOM_SPCC63.06: wdr89delta (deletion, cell growth assay) PMID:37787768
- SPOM_SPCC63.13 (DNAJ (Hsp40) chaperone family protein): SPCC63.13delta (deletion, cell growth assay) PMID:37787768
- SPOM_SPCC663.08C: SPCC663.08cdelta (deletion, cell growth assay) PMID:37787768
- SPOM_SPCC663.09C: SPCC663.09cdelta (deletion, cell growth assay) PMID:37787768
- SPOM_SPCC663.18: SPCC663.18delta (deletion, cell growth assay) PMID:37787768
- SPOM_SPCC70.08C (methyltransferase): SPCC70.08cdelta (deletion, cell growth assay) PMID:37787768
- SPOM_SPCC736.13: SPCC736.13delta (deletion, cell growth assay) PMID:37787768
- SPOM_SPCC737.07C: SPCC737.07cdelta (deletion, cell growth assay) PMID:37787768
- SPOM_SPCC757.02C: SPCC757.02cdelta (deletion, cell growth assay) PMID:37787768
- SPOM_SPCC757.04: SPCC757.04delta (deletion, cell growth assay) PMID:37787768
- SPOM_SPCC777.03C: SPCC777.03cdelta (deletion, cell growth assay) PMID:37787768
- SPOM_SPCC825.01: SPCC825.01delta (deletion, cell growth assay) PMID:37787768
- SPOM_SPCC965.10: SPCC965.10delta (deletion, cell growth assay) PMID:37787768
- SPOM_SPCP20C8.01C: SPCP20C8.01cdelta (deletion, cell growth assay) PMID:37787768
- SPOM_SPCP20C8.02C: SPCP20C8.02cdelta (deletion, cell growth assay) PMID:37787768
- srb11: srb11delta (deletion, cell growth assay) PMID:37787768
- sro7: sro7delta (deletion, cell growth assay) PMID:37787768
- srp14 (signal recognition particle subunit Srp14): srp14delta (deletion, cell growth assay) PMID:37787768
- srp40: srp40delta (deletion, cell growth assay) PMID:37787768
- sry1: sry1delta (deletion, cell growth assay) PMID:37787768
- ssa2: ssa2delta (deletion, cell growth assay) PMID:37787768
- ssn6: ssn6delta (deletion, cell growth assay) PMID:37787768
- ssr3: ssr3delta (deletion, cell growth assay) PMID:37787768
- ssr4: ssr4delta (deletion, cell growth assay) PMID:37787768
- sst2: sst2delta (deletion, cell growth assay) PMID:37787768
- sst4: sst4delta (deletion, cell growth assay) PMID:37787768
- sst6: sst6delta (deletion, cell growth assay) PMID:37787768
- stb3: stb3delta (deletion, cell growth assay) PMID:37787768
- stc1: stc1delta (deletion, cell growth assay) PMID:37787768
- sti1 (chaperone activator Sti1): sti1delta (deletion, cell growth assay) PMID:37787768
- str3: str3delta (deletion, cell growth assay) PMID:37787768
- sua1 (sulfate adenylyltransferase): sua1delta (deletion, cell growth assay) PMID:37787768
- sur2 (sphingosine hydroxylase/sphingolipid delta-4 desaturase Sur2): sur2delta (deletion, cell growth assay) PMID:37787768
- svf1: svf1delta (deletion, cell growth assay) PMID:37787768
- svp26: svp26delta (deletion, cell growth assay) PMID:37787768
- swc2: swc2delta (deletion, cell growth assay) PMID:37787768
- swc5: swc5delta (deletion, cell growth assay) PMID:37787768
- swd1 (Set1C complex subunit Swd1): swd1delta (deletion, cell growth assay) PMID:37787768
- swi2: swi2delta (deletion, cell growth assay) PMID:37787768
- swi6: swi6delta (deletion, cell growth assay) PMID:37787768
- sws1 (SWIM domain-containing Srs2-interacting protein 1): sws1delta (deletion, cell growth assay) PMID:37787768
- sxa1: sxa1delta (deletion, cell growth assay) PMID:37787768
- syj1: syj1delta (deletion, cell growth assay) PMID:37787768
- syt22: syt22delta (deletion, cell growth assay) PMID:37787768
- tah18 (NADPH-dependent diflavin oxidoreductase Tah18): tah18delta (deletion, cell growth assay) PMID:37787768
- tam6 (protein tam6): dmo2delta (deletion, cell growth assay) PMID:37787768
- tan1: tan1delta (deletion, cell growth assay) PMID:37787768
- tas3: tas3delta (deletion, cell growth assay) PMID:37787768
- tcb1: tcb1delta (deletion, cell growth assay) PMID:37787768
- tcb2 (tricalbin, C2 domain protein (phospholipid binding) ER-plasma membrane tethering protein Tcb2): tcb2delta (deletion, cell growth assay) PMID:37787768
- tcb3: tcb3delta (deletion, cell growth assay) PMID:37787768
- tcg1: tcg1delta (deletion, cell growth assay) PMID:37787768
- tco89: tco89delta (deletion, cell growth assay) PMID:37787768
- tdh1: tdh1delta (deletion, cell growth assay) PMID:37787768
- tea1: tea1delta (deletion, cell growth assay) PMID:37787768
- tea2: tea2delta (deletion, cell growth assay) PMID:37787768
- tea3: tea3delta (deletion, cell growth assay) PMID:37787768
- tea4: tea4delta (deletion, cell growth assay) PMID:37787768
- tfb6: tfb6delta (deletion, cell growth assay) PMID:37787768
- tgd1: gal102delta (deletion, cell growth assay) PMID:37787768
- thf1: thf1delta (deletion, cell growth assay) PMID:37787768
- thi1: thi1delta (deletion, cell growth assay) PMID:37787768
- thi201: thi201delta (deletion, cell growth assay) PMID:37787768
- thi4: thi4delta (deletion, cell growth assay) PMID:37787768
- tif51: tif51delta (deletion, cell growth assay) PMID:37787768
- tif512 (translation elongation and termination factor eIF5A): tif512delta (deletion, cell growth assay) PMID:37787768
- tim15: zim17delta (deletion, cell growth assay) PMID:37787768
- tim8: tim8delta (deletion, cell growth assay) PMID:37787768
- tlg2: tlg2delta (deletion, cell growth assay) PMID:37787768
- tls1: tls1delta (deletion, cell growth assay) PMID:37787768
- tma20: tma20delta (deletion, cell growth assay) PMID:37787768
- tma22: tma22delta (deletion, cell growth assay) PMID:37787768
- tma23: tma23delta (deletion, cell growth assay) PMID:37787768
- toe1 (protein toe1): toe1delta (deletion, cell growth assay) PMID:37787768
- toe3: toe3delta (deletion, cell growth assay) PMID:37787768
- tom7: tom7delta (deletion, cell growth assay) PMID:37787768
- tor1: tor1delta (deletion, cell growth assay) PMID:37787768
- tos4: tos4delta (deletion, cell growth assay) PMID:37787768
- tpp1: tpp1delta (deletion, cell growth assay) PMID:37787768
- tps1: tps1delta (deletion, cell growth assay) PMID:37787768
- tps3: tps3delta (deletion, cell growth assay) PMID:37787768
- tri1: tri1delta (deletion, cell growth assay) PMID:37787768
- trk1 (plasma membrane potassium ion transmembrane transporter Trk1): trk1delta (deletion, cell growth assay) PMID:37787768
- trk2: trk2delta (deletion, cell growth assay) PMID:37787768
- trm1: trm1delta (deletion, cell growth assay) PMID:37787768
- trm141: trm141delta (deletion, cell growth assay) PMID:37787768
- trm44: trm44delta (deletion, cell growth assay) PMID:37787768
- trm5: trm5delta (deletion, cell growth assay) PMID:37787768
- trm61: trm61delta (deletion, cell growth assay) PMID:37787768
- trm734: trm734delta (deletion, cell growth assay) PMID:37787768
- trx1: trx1delta (deletion, cell growth assay) PMID:37787768
- trx2: trx2delta (deletion, cell growth assay) PMID:37787768
- tsr401: tsr401delta (deletion, cell growth assay) PMID:37787768
- tup12 (transcriptional corepressor Tup12): tup12delta (deletion, cell growth assay) PMID:37787768
- tvp23: tvp23delta (deletion, cell growth assay) PMID:37787768
- txc1: txc1delta (deletion, cell growth assay) PMID:37787768
- tyw3: tyw3delta (deletion, cell growth assay) PMID:37787768
- uap1: uap1delta (deletion, cell growth assay) PMID:37787768
- uba42: uba42delta (deletion, cell growth assay) PMID:37787768
- ubc12: ubc12delta (deletion, cell growth assay) PMID:37787768
- ubi1: ubi1delta (deletion, cell growth assay) PMID:37787768
- ubi3 (ubiquitin-40S ribosomal protein S31 fusion protein): ubi3delta (deletion, cell growth assay) PMID:37787768
- ubp1: ubp1delta (deletion, cell growth assay) PMID:37787768
- ubp14 (ubiquitin hydrolase Ubp14): ubp14delta (deletion, cell growth assay) PMID:37787768
- ubp4: ubp4delta (deletion, cell growth assay) PMID:37787768
- ubp7: ubp7delta (deletion, cell growth assay) PMID:37787768
- ubr1: ubr1delta (deletion, cell growth assay) PMID:37787768
- ubx2 (UBX domain protein Ubx2): ubx2delta (deletion, cell growth assay) PMID:37787768
- ubx4: ubx4delta (deletion, cell growth assay) PMID:37787768
- uga1: uga1delta (deletion, cell growth assay) PMID:37787768
- uge1: uge1delta (deletion, cell growth assay) PMID:37787768
- ugp1: ugp1delta (deletion, cell growth assay) PMID:37787768
- upf2: upf2delta (deletion, cell growth assay) PMID:37787768
- upf3: upf3delta (deletion, cell growth assay) PMID:37787768
- ura1: ura1delta (deletion, cell growth assay) PMID:37787768
- ura2: ura2delta (deletion, cell growth assay) PMID:37787768
- ura5: ura5delta (deletion, cell growth assay) PMID:37787768
- uri1: uri1delta (deletion, cell growth assay) PMID:37787768
- uro1: uro1delta (deletion, cell growth assay) PMID:37787768
- usp102: usp102delta (deletion, cell growth assay) PMID:37787768
- utp16 (U3 snoRNP-associated protein Utp16): utp16delta (deletion, cell growth assay) PMID:37787768
- utp502: utp502delta (deletion, cell growth assay) PMID:37787768
- uvi15 (tail anchored plasma membrane protein Uvi15): uvi15delta (deletion, cell growth assay) PMID:37787768
- vac7: vac7delta (deletion, cell growth assay) PMID:37787768
- vas2: vas2delta (deletion, cell growth assay) PMID:37787768
- vcx1: vcx1delta (deletion, cell growth assay) PMID:37787768
- vip1: vip1delta (deletion, cell growth assay) PMID:37787768
- vms1: vms1delta (deletion, cell growth assay) PMID:37787768
- vps1: vps1delta (deletion, cell growth assay) PMID:37787768
- vps10: vps10delta (deletion, cell growth assay) PMID:37787768
- vps11: vps11delta (deletion, cell growth assay) PMID:37787768
- vps17: vps17delta (deletion, cell growth assay) PMID:37787768
- vps20: vps20delta (deletion, cell growth assay) PMID:37787768
- vps25: vps25delta (deletion, cell growth assay) PMID:37787768
- vps26: vps26delta (deletion, cell growth assay) PMID:37787768
- vps28: vps28delta (deletion, cell growth assay) PMID:37787768
- vps29: vps29delta (deletion, cell growth assay) PMID:37787768
- vps3: vps3delta (deletion, cell growth assay) PMID:37787768
- vps35: vps35delta (deletion, cell growth assay) PMID:37787768
- vps36 (ESCRT-II subunit protein VPS36): vps36delta (deletion, cell growth assay) PMID:37787768
- vps38: vps38delta (deletion, cell growth assay) PMID:37787768
- vps4: vps4delta (deletion, cell growth assay) PMID:37787768
- vps41: vps41delta (deletion, cell growth assay) PMID:37787768
- vps45: vps45delta (deletion, cell growth assay) PMID:37787768
- vps55: vps55delta (deletion, cell growth assay) PMID:37787768
- vps66: vps66delta (deletion, cell growth assay) PMID:37787768
- vps68: vps68delta (deletion, cell growth assay) PMID:37787768
- vps71 (Swr1 complex histone chaperone module subunit Vps71): vps71delta (deletion, cell growth assay) PMID:37787768
- vps8: vps8delta (deletion, cell growth assay) PMID:37787768
- vps901: vps901delta (deletion, cell growth assay) PMID:37787768
- vtc2: vtc2delta (deletion, cell growth assay) PMID:37787768
- vtc4: vtc4delta (deletion, cell growth assay) PMID:37787768
- wbp4: wbp4delta (deletion, cell growth assay) PMID:37787768
- wdr44: wdr44delta (deletion, cell growth assay) PMID:37787768
- wdr7: wdr7delta (deletion, cell growth assay) PMID:37787768
- win1: win1delta (deletion, cell growth assay) PMID:37787768
- wis1: wis1delta (deletion, cell growth assay) PMID:37787768
- wis4: wis4delta (deletion, cell growth assay) PMID:37787768
- wsc1: wsc1delta (deletion, cell growth assay) PMID:37787768
- wsp1: wsp1delta (deletion, cell growth assay) PMID:37787768
- wss2: wss2delta (deletion, cell growth assay) PMID:37787768
- wtf21: wtf21delta (deletion, cell growth assay) PMID:37787768
- wwm1: wwm1delta (deletion, cell growth assay) PMID:37787768
- wwm3: wwm3delta (deletion, cell growth assay) PMID:37787768
- xap5: xap5delta (deletion, cell growth assay) PMID:37787768
- yam8: yam8delta (deletion, cell growth assay) PMID:37787768
- yap18: yap18delta (deletion, cell growth assay) PMID:37787768
- yar1: yar1delta (deletion, cell growth assay) PMID:37787768
- ymr1: ymr1delta (deletion, cell growth assay) PMID:37787768
- yox1: yox1delta (deletion, cell growth assay) PMID:37787768
- ypa1: ypa1delta (deletion, cell growth assay) PMID:37787768
- ypt71: ypt71delta (deletion, cell growth assay) PMID:37787768
- yta12: yta12delta (deletion, cell growth assay) PMID:37787768
- zip1: zip1delta (deletion, cell growth assay) PMID:37787768
- zip3: zip3delta (deletion, cell growth assay) PMID:37787768
- zng1: zng1delta (deletion, cell growth assay) PMID:37787768
- zrg17: zrg17delta (deletion, cell growth assay) PMID:37787768
- zrt1: zrt1delta (deletion, cell growth assay) PMID:37787768
